Organism: Homo sapiens
Source: Gene Ontology annotations
Aspect: molecular function
Further genes annotated only to more specific terms: 468
Evidence codes: IDA direct assay; IEA electronic annotation; IMP mutant phenotype; ISS sequence or structural similarity; NAS non-traceable author statement; TAS traceable author statement

Genes annotated directly (12):
- ARL2BP: enables, TAS PMID:10488091
- IPO7 (importin 7): enables, TAS PMID:9214382
- KRIT1 (KRIT1 ankyrin repeat containing): enables, TAS PMID:9285558; IEA
- RALGDS (ral guanine nucleotide dissociation stimulator): enables, IDA PMID:7972015; NAS PMID:9365783
- RGS12: enables, IDA PMID:9651375; IEA
- RIMS1 (regulating synaptic membrane exocytosis 1): enables, TAS PMID:11438518
- RIN2 (Ras and Rab interactor 2): enables, NAS PMID:1849280
- RUNDC3A (RUN domain containing 3A): enables, TAS PMID:9523700
- SIRPA (signal regulatory protein alpha): enables, ISS (occurs in macrophage; has input UniProtKB:Q6RUV5)
- SYDE1: enables, IDA PMID:27917469; IMP PMID:27917469
- WAS (WASP actin nucleation promoting factor): enables, TAS PMID:8625410
- WASL (WASP like actin nucleation promoting factor): enables, TAS PMID:9422512

Genes annotated directly: enables, IEA (13):
ARHGDIG GOPC GPSM1 GPSM2 GPSM3 HMGCR PCP2 RAP1GAP RASGRP1 RASGRP2 RASGRP3 RASGRP4 RGS14

GO term: GTPase regulator activity
Binds to and modulates the activity of a GTPase.
Identifier: GO:0030695
Parent terms: is a nucleoside-triphosphatase regulator activity
Child terms with annotated genes: guanyl-nucleotide exchange factor activity (235); guanyl-nucleotide exchange factor adaptor activity (1); GDP-dissociation inhibitor activity (17); GTPase inhibitor activity (13); GTPase activator activity (250)
